# Macrophage, Ovarian cortex, Ovarian Cancer

Organism: Homo sapiens
Source: CellMarker 2.0
Tissue: Ovarian cortex
Condition: Ovarian Cancer

Marker genes (3):
- CD163 (CD163 molecule): review (PMID 34459128)
- AIF1 (allograft inflammatory factor 1): review (PMID 34459128)
- CD14 (CD14 molecule): review (PMID 34459128)

Cell Ontology: CL:0000235
Papers: Single-cell transcriptomes reveal heterogeneity of high-grade serous ovarian carcinoma. Clinical and translational medicine 2021 (PMID 34459128)
